# interleukin-2 receptor binding

Organism: Gallus gallus
Source: Gene Ontology annotations
Aspect: molecular function
Evidence codes: IEA electronic annotation

Binding to an interleukin-2 receptor.

Genes annotated directly (2):
- A0A8V1ADW6: enables, IEA
- GATA3 (GATA binding protein 3): enables, IEA

Identifier: GO:0005134
Parent terms: is a cytokine receptor binding; is a growth factor receptor binding
